# Retroviral envelope protein GP41-like

Organism: Homo sapiens
Source: Enrichr library InterPro Domains 2019
Set type: genes whose proteins contain a domain or belong to a family
Resource: https://www.ebi.ac.uk/interpro/

Genes (11):
ERVK-18, ERVK-8, ERVK-7, ERVK-25, ERVK-24, ERVK-6, ERVK-21, HERVK_113, ERVK-9, ERVK-19, ERVK13-1
